# abnormal somitogenesis

Organism: Xenopus tropicalis
Source: Xenbase phenotype annotations

Abnormal somitogenesis.

Genes whose perturbation gives this phenotype (2):
- padi2 (peptidyl arginine deiminase 2): morpholino injection PMID:17112317
- reep4 (receptor accessory protein 4): morpholino injection PMID:17112317

Identifier: XPO:0131733
